Organism: Homo sapiens
Source: Enrichr library Rare Diseases AutoRIF ARCHS4 Predictions
Set type: genes associated with a disease
Resource: https://amp.pharm.mssm.edu/geneshot/

Genes (200):
CCR5, CD48, PLEKHA2, GRAMD1A, SOCS1, ADGRE2, MAPKAPK2, GRK2, NFKBIE, STAT6, TEP1, PRKCD, LITAF, TGFB1, ICAM1, WIPF1, TLN1, CD4, AKNA, PTPN1, TMC6, IL4R, PTPRC, MYO9B, LRCH4,
ETS1, HLA-A, RASA3, GAK, RNF19B, CARD11, CSK, ARID5A, RELB, TMC8, IKZF1, PLEKHO2, PACS1, ARAP1, LSP1, STK40, EHBP1L1, PIM3, TRAF1, RASSF5, GRK6, BCL3, TICAM1, EML3, NFKB2,
LILRB3, ARRB2, WAS, ITGAX, CHST11, RIN3, ARHGAP27, CH507-9B2.1, NOD2, LCP2, STK4, ELL, MOB3A, CYTH4, ARHGEF1, CDC42SE1, NCF1B, VAV1, HCLS1, RNF213, CD37, PARP10, MYO1G, EFHD2, ELF4,
DENND1C, RELT, NCF2, UBALD2, PIK3AP1, CYTH1, FERMT3, PPP6R1, CRTC2, NBEAL2, MX2, AP5B1, STXBP2, PARP12, NRROS, LAPTM5, GMIP, RAB35, MBD2, PARP14, EHD1, PIK3CD, N4BP1, SMAP2, ARHGAP45,
KDM2A, DHX58, ARHGEF2, RAC2, CD40, ARHGAP30, SPI1, ADCY7, SEPTIN9, TNFAIP2, OAS2, SH3BP1, RPS6KA1, NFKB1, TCIRG1, LCP1, AMPD3, LYN, PIK3R5, PLCB2, ARHGAP25, TNFRSF14, GNAI2, PTK2B, ARHGAP4,
NCF1, ZC3H12A, VASP, IRF1, FBRS, RFTN1, CARMIL2, TNIP1, SUN2, ATP2A3, GBP2, CCDC88B, DENND4B, CORO1A, PSD4, MLLT6, TYK2, CCDC88C, LILRB2, PILRA, HLA-B, HLA-E, RASAL3, STX11, MGAT1,
TFEB, PTPN6, RHOG, TLR2, ZNFX1, OSCAR, SLC15A3, ADGRE5, LGALS9, TRIM25, TNFRSF1B, PPP1R18, KLF13, ADAM8, IL10RA, FNBP1, ADORA2A, SBNO2, ADAR, LILRB1, NCKAP1L, DOCK2, IRF5, GPSM3, HELZ2,
MAN2B1, STAT5B, SASH3, GPR132, SLAMF7, TRAPPC10, UNC93B1, APBB1IP, PLEKHO1, RAPGEF1, FMNL1, DOCK8, HCK, SIPA1, NINJ1, CD53, STAT5A, TAP1, NCF1C, PARVG, THEMIS2, TNFAIP8, OGFR, RUNX3, NLRC5

Gene list: B-cell lymphomas
